positive regulation of transport
Rattus norvegicus, Gene Ontology annotations

Any process that activates or increases the frequency, rate or extent of the directed movement of substances (such as macromolecules, small molecules, ions) into, out of or within a cell, or between cells, by means of some agent such as a transporter or pore.

Identifier: GO:0051050
Synonyms: up regulation of transport; up-regulation of transport; upregulation of transport
Parent terms: is a positive regulation of biological process; is a regulation of transport
Regulates: positively regulates transport
Child terms with annotated genes: positive regulation of vesicle fusion (28); positive regulation of nucleobase-containing compound transport (6); positive regulation of lipid transport (100); positive regulation of intracellular transport (145); positive regulation of transporter activity (12); positive regulation of organic acid transport (62); positive regulation of transmembrane transport (209); positive regulation of monoatomic ion transport (211); positive regulation of endocytosis (204); positive regulation of secretion (438); positive regulation of protein transport (299); positive regulation of neurotransmitter transport (33); positive regulation of amine transport (57); positive regulation of transport across blood-brain barrier (1); positive regulation of mitochondrial outer membrane permeabilization involved in apoptotic signaling pathway (8); positive regulation of synaptic vesicle transport (2); positive regulation of synaptic vesicle recycling (16); positive regulation of transcytosis (2); positive regulation of intralumenal vesicle formation (2); positive regulation of sodium-dependent phosphate transport (3); positive regulation of synaptic vesicle clustering (8); positive regulation of oligopeptide transport (2); positive regulation of renal water transport (1)
Aspect: biological process
Further genes annotated only to more specific terms: 1015
Evidence codes: IEA electronic annotation; ISO sequence orthology

Genes annotated directly (1):
- Slc30a3 (solute carrier family 30 member 3): acts upstream of or within, ISO

Genes annotated directly: involved in, IEA (8):
Cask, Drd2, Hip1r, Irs2, Itgb1, Kcnn4, Rufy4, Syt7
